Ldb2 (LIM domain binding 2)
Mus musculus, RegNetwork

Targets (18):
Lhx2 Ssbp4 Lmo2 Lmx1b Lhx4 Isl1 Ssbp3 Zfp446 Lmo1 Ssbp2 Isl2 Lhx5 Lmo4 Pygo1 Lhx9 Lmx1a Lmo3 Lhx1
